asparaginase activity
Bos taurus, Gene Ontology annotations

Catalysis of the reaction: L-asparagine + H2O = L-aspartate + NH4+.

Identifier: GO:0004067
Parent terms: is a amidase activity
Aspect: molecular function
Evidence codes: IBA biological aspect of ancestor; IEA electronic annotation; ISS sequence or structural similarity

Genes annotated directly (2):
- ASPG (asparaginase): enables, IEA
- ASRGL1 (asparaginase and isoaspartyl peptidase 1): enables, IEA; ISS; IBA
